Loratadine H1-Antihistamine Action
Mus musculus, PathWhiz, Enrichment Map gene sets

Identifier: PW061144
Note: members projected from human orthologs

Genes (8):
Gnaq, Gnb1, Gng2, Hrh1, Itpr1, Nfkb1, Plcb1, Prkcb
